Gene list: MP_IRREGULAR_HEARTBEAT
Species: Mus musculus
Database: MSigDB 2026.2.Mm, Mammalian Phenotype Ontology
Description: uneven timing of heart contraction
Exact source: MP:0001636

Members (77):
- Acadvl (acyl-Coenzyme A dehydrogenase, very long chain)
- Ace (angiotensin I converting enzyme)
- Akap10 (A kinase anchor protein 10)
- Ank2 (ankyrin 2, brain)
- Asph (aspartate-beta-hydroxylase)
- Bag5 (BCL2-associated athanogene 5)
- Cacna1c (calcium channel, voltage-dependent, L type, alpha 1C subunit)
- Cacna1d (calcium channel, voltage-dependent, L type, alpha 1D subunit)
- Calm1 (calmodulin 1)
- Calm2 (calmodulin 2)
- Camk2n1 (calcium/calmodulin-dependent protein kinase II inhibitor 1)
- Casq2 (calsequestrin 2)
- Cdh5 (cadherin 5)
- Cdk13 (cyclin dependent kinase 13)
- Ctnna3 (catenin alpha 3)
- D830005E20Rik
- Des (desmin)
- Dsg2 (desmoglein 2)
- Efna1 (ephrin A1)
- Enpp2 (ectonucleotide pyrophosphatase/phosphodiesterase 2)
- Erbb2 (erb-b2 receptor tyrosine kinase 2)
- Fkbp1b (FK506 binding protein 1b)
- Foxp1 (forkhead box P1)
- Gja1 (gap junction protein, alpha 1)
- Gja5 (gap junction protein, alpha 5)
- Gla (galactosidase, alpha)
- Hadhb (hydroxyacyl-CoA dehydrogenase trifunctional multienzyme complex subunit beta)
- Has2 (hyaluronan synthase 2)
- Hcn2 (hyperpolarization-activated, cyclic nucleotide-gated K+ 2)
- Hgf (hepatocyte growth factor)
- Hira (histone cell cycle regulator)
- Hrc (histidine rich calcium binding protein)
- Hspg2 (perlecan (heparan sulfate proteoglycan 2))
- Itpa (inosine triphosphatase (nucleoside triphosphate pyrophosphatase))
- Jph2 (junctophilin 2)
- Kcna1 (potassium voltage-gated channel, shaker-related subfamily, member 1)
- Kcne3 (potassium voltage-gated channel, Isk-related subfamily, gene 3)
- Kcne5 (potassium voltage-gated channel subfamily E regulatory subunit 5)
- Kcnh2 (potassium voltage-gated channel, subfamily H (eag-related), member 2)
- Kcnip2 (Kv channel-interacting protein 2)
- Lamp2 (lysosomal-associated membrane protein 2)
- Lmod2 (leiomodin 2 (cardiac))
- Mecp2 (methyl CpG binding protein 2)
- Mir1a-1 (microRNA 1a-1)
- Mto1 (mitochondrial tRNA translation optimization 1)
- Myh6 (myosin, heavy polypeptide 6, cardiac muscle, alpha)
- Mypn (myopalladin)
- Nebl (nebulette)
- Nhlh1 (nescient helix loop helix 1)
- Nkx2-5 (NK2 homeobox 5)
- Nos1ap (nitric oxide synthase 1 (neuronal) adaptor protein)
- Nrg1 (neuregulin 1)
- Nup155 (nucleoporin 155)
- Obscn (obscurin, cytoskeletal calmodulin and titin-interacting RhoGEF)
- Pitx2 (paired-like homeodomain transcription factor 2)
- Pln (phospholamban)
- Ppp1r13l (protein phosphatase 1, regulatory subunit 13 like)
- Prkag2 (protein kinase, AMP-activated, gamma 2 non-catalytic subunit)
- Rangrf (RAN guanine nucleotide release factor)
- Rapgef4 (Rap guanine nucleotide exchange factor (GEF) 4)
- Rbm20 (RNA binding motif protein 20)
- Rpsa (ribosomal protein SA)
- Ryr2 (ryanodine receptor 2, cardiac)
- Scn1a (sodium channel, voltage-gated, type I, alpha)
- Scn3b (sodium channel, voltage-gated, type III, beta)
- Scn5a (sodium channel, voltage-gated, type V, alpha)
- Shox2 (SHOX homeobox 2)
- Slc8a1 (solute carrier family 8 (sodium/calcium exchanger), member 1)
- Smad7 (SMAD family member 7)
- Sp4 (trans-acting transcription factor 4)
- Tbx3 (T-box 3)
- Tbx5 (T-box 5)
- Tecrl (trans-2,3-enoyl-CoA reductase-like)
- Tgm2 (transglutaminase 2, C polypeptide)
- Tmod1 (tropomodulin 1)
- Tnnt2 (troponin T2, cardiac)
- Vegfa (vascular endothelial growth factor A)
